Organism: Canis lupus familiaris
Source: Gene Ontology annotations
Aspect: molecular function
Evidence codes: IEA electronic annotation

Genes annotated directly (1):
- LRRK2: enables, IEA

GO term: GTP-dependent protein kinase activity
GTP dependent catalysis of the reaction: ATP + a protein serine/threonine = ADP + protein serine/threonine phosphate.
Identifier: GO:0034211
Parent terms: is a protein serine/threonine kinase activity
